abnormal proamniotic cavity morphology
Mus musculus, Mouse Genome Informatics, Mammalian Phenotype annotations of single-gene genotypes

any structural anomaly of the cavity of the developing embryo that is formed within the epiblast tissue prior to the closing of the proamniotic canal by the amniotic folds

Identifier: MP:0011197
Synonyms: abnormal epiblast cavity morphology; abnormal preamniotic cavity morphology; abnormal pro-amniotic cavity morphology
Parent terms: is a abnormal extraembryonic tissue morphology
Child terms with annotated genes: absent proamniotic cavity (11); small proamniotic cavity (6)

Genes whose perturbation gives this phenotype (9):
- Bmp2 (bone morphogenetic protein 2): Bmp2<tm1Brd>/Bmp2<tm1Brd> PMID:8898212
- Brca2 (breast cancer 2, early onset): Brca2<tm1Arge>/Brca2<tm1Arge> PMID:9171368
- Cops3 (COP9 signalosome subunit 3): Cops3<tm1Jrl>/Cops3<tm2Jrl> PMID:12972600
- Dad1 (defender against cell death 1): Dad1<tm1Wnt>/Dad1<tm1Wnt> PMID:10720432
- Nr5a2 (nuclear receptor subfamily 5, group A, member 2): Nr5a2<tm1Lex>/Nr5a2<tm1Lex> PMID:15831456
- Ppp1r8 (protein phosphatase 1, regulatory subunit 8): Ppp1r8<tm1Ave>/Ppp1r8<tm1Ave> PMID:15199142
- Smad2 (SMAD family member 2): Smad2<tm1Enl>/Smad2<tm1Enl> PMID:9655392
- Tln1 (talin 1): Tln1<tm3Crit>/Tln1<tm3Crit> PMID:11084655
- Trim33 (tripartite motif-containing 33): Trim33<tm1.2Los>/Trim33<tm1.2Los> PMID:20573697

Further genes annotated to more specific terms (14):
Hsp90b1, Prmt1, Sbds, Lims1, Traip, Gadd45gip1, Dab2, Taf13, Usp7, Rangap1, Hnf1b, Zbtb17, Nbn, Fgfr1
